Organism: Homo sapiens
Source: Rat Genome Database disease ontology annotations
Evidence codes: IAGP association of genotype and phenotype

Genes annotated directly (1):
- ANO10 (anoctamin 10): IAGP from ClinVar; IAGP from OMIM; IAGP from ClinVar PMID:16199547; 9 more

Disease: autosomal recessive spinocerebellar ataxia 10
An autosomal recessive cerebellar ataxia that is characterized by ataxia, dysarthria, nystagmus and marked cerebellar atrophy, has material basis in mutation in the ANO10 gene.
Identifier: DOID:0050999
Synonyms: SCAR10
Parent terms: is a autosomal recessive cerebellar ataxia
